GO term: single-stranded 3'-5' DNA helicase activity
Species: Canis lupus familiaris
Database: Gene Ontology annotations
Description: Catalysis of the reaction: ATP + H2O = ADP + phosphate, in the presence of single-stranded DNA; drives the unwinding of the DNA helix in the direction 3' to 5'.
Identifier: GO:1990518
Parent terms: is a single-stranded DNA helicase activity; is a 3'-5' DNA helicase activity
Aspect: molecular function
Evidence codes: IBA biological aspect of ancestor; IEA electronic annotation

Genes annotated directly (2):
- DHX9 (DExH-box helicase 9): enables, IEA
- MCM6 (minichromosome maintenance complex component 6): contributes to, IBA | enables, IEA
